Gene set: DNAJC7
Species: Homo sapiens
Database: Enrichr library BioPlex 2017
Set type: proteins that physically interact with the named protein or belong to its complex
Resource: http://bioplex.hms.harvard.edu/

Genes (36):
BBS10, BLTP2, C5orf34, CTC1, DNA2, EML5, ESPL1, FANCB, FUNDC2, GREB1, IFT122, IFT140, IFT172, KIF20B, LCMT2, LRWD1, MED16, MOCOS, MTO1, NEURL4, NPHP1, NPHP4, PLD2, POLE, POLE2,
PWP2, SMG8, URGCP, USP19, VPS13A, VPS13B, VPS13C, WDR19, WDR35, WDR41, WDR62
